GOBP_REGULATION_OF_GOLGI_ORGANIZATION
Homo sapiens, MSigDB 2026.2.Hs, GO biological process

regulation of Golgi organization

Exact source: GO:1903358

Members (16):
- AKAP9 (A-kinase anchoring protein 9)
- ARMH3 (armadillo like helical domain containing 3)
- CAMSAP2 (calmodulin regulated spectrin associated protein family member 2)
- CAMSAP3 (calmodulin regulated spectrin associated protein family member 3)
- EHD3 (EH domain containing 3)
- MAP2K1 (mitogen-activated protein kinase kinase 1)
- MAP2K2 (mitogen-activated protein kinase kinase 2)
- MAPK1 (mitogen-activated protein kinase 1)
- MAPK3 (mitogen-activated protein kinase 3)
- PDE4DIP (phosphodiesterase 4D interacting protein)
- RAB33B (RAB33B, member RAS oncogene family)
- RAB43 (RAB43, member RAS oncogene family)
- RBSN (rabenosyn, RAB effector)
- STX18 (syntaxin 18)
- STX5 (syntaxin 5)
- USP6NL (USP6 N-terminal like)
